microRNA set: Rho GDP-dissociation inhibitor binding (GO:0051022)
Species: Homo sapiens
Database: miEAA, GO Annotations indirect mature

microRNAs (74):
hsa-miR-6763-5p, hsa-miR-6124, hsa-miR-361-5p, hsa-miR-583, hsa-miR-5700, hsa-miR-582-5p, hsa-miR-576-5p, hsa-miR-16-1-3p, hsa-miR-3612, hsa-miR-885-5p, hsa-miR-4763-3p, hsa-miR-155-5p, hsa-miR-3622b-5p, hsa-miR-6857-5p, hsa-miR-183-3p, hsa-miR-142-5p, hsa-miR-3686, hsa-miR-3665, hsa-miR-146a-5p, hsa-miR-6504-3p, hsa-miR-374a-5p, hsa-miR-1276, hsa-miR-652-3p, hsa-miR-6825-5p, hsa-miR-5587-5p,
hsa-miR-6810-5p, hsa-miR-650, hsa-miR-4260, hsa-miR-381-3p, hsa-miR-122-5p, hsa-miR-374a-3p, hsa-miR-194-5p, hsa-miR-5692c, hsa-miR-624-3p, hsa-miR-124-3p, hsa-miR-542-3p, hsa-miR-651-3p, hsa-miR-224-5p, hsa-miR-374b-5p, hsa-miR-2115-3p, hsa-miR-4311, hsa-miR-425-3p, hsa-miR-7150, hsa-miR-1343-5p, hsa-miR-320a-3p, hsa-miR-4720-3p, hsa-miR-1207-5p, hsa-miR-144-3p, hsa-miR-3934-5p, hsa-miR-3150a-3p,
hsa-miR-5692b, hsa-miR-5572, hsa-miR-6513-3p, hsa-miR-365b-3p, hsa-miR-30c-5p, hsa-miR-369-3p, hsa-miR-101-3p, hsa-miR-570-3p, hsa-miR-586, hsa-miR-939-5p, hsa-miR-1178-5p, hsa-miR-3175, hsa-miR-300, hsa-miR-655-3p, hsa-miR-136-5p, hsa-miR-574-3p, hsa-miR-483-3p, hsa-miR-142-3p, hsa-miR-365a-3p, hsa-miR-101-5p, hsa-miR-4736, hsa-miR-450a-2-3p, hsa-miR-2110, hsa-miR-374c-5p
